MONOMAC1_HAEMATOPOIETIC_AND_LYMPHOID_TISSUE
Homo sapiens, Harmonizome dataset CCLE Cell Line Proteomics

Acute Monoblastic/Monocytic Leukemia cell line (Cancer Cell Line Encyclopedia)

Link: https://depmap.org/portal/cell_line/MONOMAC1_HAEMATOPOIETIC_AND_LYMPHOID_TISSUE
Set type: cell line
Association: gene-cell line associations by differential expression of genes across cell lines
Measurement: protein expression by mass spectrometry

Genes (323):
CDC42EP1 DHRS9 PIP5K1A GPX2 PIAS1 BCHE NUBPL TM7SF3 TINAGL1 SUPT4H1 CDT1 IRAK1 ITGB1BP1 CRTC1 VKORC1L1 THBD SNX14 MRPS28 MACROD1 PTBP2 FER1L4 ARFRP1 MRPL36 LONP2 EWSR1
PTPRG BTN2A1 ETHE1 TAF8 RASAL2 PNMA1 MANEAL ITPRID2 TPD52 LRRFIP2 H3C1 PTPRE TMEM237 CMBL PODXL ESAM CNNM4 CTNNA1 NEBL CFAP418 GRB2 AAMP FOSL1 RSF1 YLPM1
IFIT1 TNNC2 ABL2 HIVEP2 TRPM7 BACC1 CCN3 CBL NFYA LRP6 CHCHD4 UBA6 ARL8B ZNF655 JDP2 CCDC85C TANC1 RFFL DDAH1 CARD11 PPP4R2 EPG5 KLF5 WWC2 PHF14
SYS1 NAPG MYL4 RANBP6 PSRC1 TRIM28 CLASP1 SNTB2 DST HNRNPLL CAMSAP2 RASAL1 HEATR5A NHLRC3 PHLDB2 SLC29A1 LZTS2 CCDC51 SPINDOC CPS1 BRPF1 ID1 SNX2 CCDC77 YY1AP1
OTUD3 ELAVL1 TFPI IL13RA2 GULP1 LIMCH1 ENGASE HCFC1 SF3B3 CAMKMT HNRNPR EFTUD2 POLR1D RHOD SMARCAL1 MAGI1 TIMM29 THBS3 MXRA7 TSR2 MLF2 ATF3 MRRF ZNF622 PTGES
PIGA CNOT2 RGS19 SRXN1 TKFC SPTAN1 NCKAP1 PA2G4 NUP42 WDR13 AAR2 CDC73 KYAT1 WAC TEX15 PTPRZ1 NEIL2 SERBP1 TUFM RHBDF2 CSNK1D NUP37 CINP TCHP SCN11A
RAD21 MTRF1L LOXL4 CCNDBP1 GNG12 USP10 SAP30BP WDCP BABAM1 ANXA11 SAP30L TM9SF1 LOX CXXC5 SYNPO RPLP2 MISP CSNK1E PRKD1 AKAP12 MATN2 PRPF6 SGTA HLA-C GOLM1
CALD1 RSRC2 MON2 BIN1 APOBEC3D FAM111A RPN2 UHRF2 SARS1 ABT1 KDELR1 CSNK2B LARP1 MTERF4 ATP9A ETNK1 AARSD1 DARS2 USP5 TXN2 WDR82 RAP1A HSD11B2 FGFR2 DPY30
MCC NCS1 KRIT1 MYEF2 MRPL37 ZW10 VCAN PTPN14 PHF12 MKRN1 TOMM7 CELSR1 B3GNT2 FAT1 PRPF3 ERCC4 MARK3 ASB9 NUDT5 DLG5 ACAA2 NDUFAF7 CRYBG2 MAP4K3 SLC7A5
MRPL50 GRAMD1A DGS2 PHB2 HMGXB3 DDX52 ERP44 SLC44A2 EXOC5 SLC27A4 PIGG WDR74 GOLGA2 CTPS1 MTSS2 PNISR MTFMT SVBP PFDN4 MSLN PEX2 ROCK2 TNRC6B PLSCR1 CORO7
UBA52 NXT1 RMDN1 FAM91A1 PLEC FOXA1 CEBPB HIRIP3 LETM1 INPP5A SOX9 EDC4 CENPC UCHL5 RUFY2 MARF1 RCC1 PMM1 HECTD4 GOLGA5 BCL9 PTPN11 DHRS13 UCHL3 ATP6AP1
FOXJ3 BOP1 HEATR1 HMMR ZFPL1 SIKE1 STRN4 GDE1 EPPK1 NAA38 TRABD HSPA1A GTF3C4 EPS8L2 NIPBL EIF1AX PSPC1 ME2 DYM SEC31A SARS2 RUFY1 PLD1 F11R RAB38
TXNRD1 DKK3 PRPS1 WDR55 SPAG1 FAF2 TPBG ARGLU1 NENF HCRT PGRMC1 ACTL8 CREG1 NPC1L1 UBE2R2 GPATCH1 SLC27A1 ALG10 RAB35 SHARPIN CTU1 FERMT2 PYGO2
